Organism: Rattus norvegicus
Source: Rat Genome Database disease ontology annotations
Evidence codes: ISO sequence orthology

Genes annotated directly (1):
- Cycs (cytochrome c, somatic): ISO from CTD; ISO from OMIM; ISO from ClinVar PMID:18345000; 1 more

Disease: Thrombocytopenia 4
Identifier: DOID:9008648
Synonyms: THC4; Thrombocytopenia, Autosomal Dominant, 4
Parent terms: is a thrombocytopenia
